# 6-hydroxy-2,5,7,8-tetramethylchroman-2-carboxylic acid

Organism: Homo sapiens
Source: Harmonizome dataset CTD Gene-Chemical Interactions
Set type: chemical
Association: gene-chemical associations by manual literature curation
Measurement: association by literature curation

Genes (46):
ABCA1, ACTA2, AGER, AIFM1, AKT1, BAX, BCL2, CASP3, CASP6, CASP8, CASP9, CAT, CREB1, CYCS, CYP2E1, EEF2, FLT1, FN1, FOS, GRK1, HGF, HIF1A, HSPA5, IL1B, IL6,
KDR, MAP2K1, MAP2K2, MAP3K5, MAPK1, MAPK3, MAPK8, MAPK9, MMP13, NOS2, PARP1, PGK1, PON2, SLC6A3, SOD1, SOD2, SRC, TGFB1, TNF, TNFSF10, VEGFA

Link: http://ctdbase.org/detail.go?type=chem&acc=C010643
